# GUUUCAG

Organism: Sus scrofa
Source: miEAA, miRBase Seed family mature

microRNAs (1):
ssc-miR-9828-3p
